Organism: Homo sapiens
Source: Human Phenotype Ontology gene annotations

Genes with this phenotype in their diseases (3):
- POR (cytochrome p450 oxidoreductase): Antley-Bixler syndrome with genital anomalies and disordered steroidogenesis (OMIM:201750)
- FOXL2 (forkhead box L2): Blepharophimosis-ptosis-epicanthus inversus syndrome plus (ORPHA:572333, occasional)
- EIF2B1 (eukaryotic translation initiation factor 2B subunit alpha): leukoencephalopathy with vanishing white matter 1 (OMIM:603896)

Phenotype: Decreased circulating progesterone
An reduced concentration of progesterone in the blood.
Identifier: HP:0008233
Synonyms: Decreased serum progesterone
Parent terms: is a Abnormal circulating progesterone level
